Organism: Homo sapiens
Source: Enrichr library Orphanet Augmented 2021
Set type: genes associated with a disease
Resource: http://www.orphadata.org/

Genes (102):
- CXCL8 (C-X-C motif chemokine ligand 8)
- GBA1 (glucosylceramidase beta 1)
- HM13 (histocompatibility minor 13)
- GPNMB (glycoprotein nmb)
- HEXB (hexosaminidase subunit beta)
- B4GALT1 (beta-1,4-galactosyltransferase 1)
- FLVCR2 (FLVCR choline and putative heme transporter 2)
- ICAM1 (intercellular adhesion molecule 1)
- IL1A (interleukin 1 alpha)
- TBC1D2 (TBC1 domain family member 2)
- EHD4 (EH domain containing 4)
- CAPG (capping actin protein, gelsolin like)
- FUCA2 (alpha-L-fucosidase 2)
- MYO1E (myosin IE)
- RIPK2 (receptor interacting serine/threonine kinase 2)
- SLC16A3 (solute carrier family 16 member 3)
- LAMP2 (lysosome associated membrane protein 2)
- CTSB (cathepsin B)
- CXCL3 (C-X-C motif chemokine ligand 3)
- CXCL1 (C-X-C motif chemokine ligand 1)
- GNS (glucosamine (N-acetyl)-6-sulfatase)
- GLMP (glycosylated lysosomal membrane protein)
- CTNS (cystinosin, lysosomal cystine transporter)
- LACTB (lactamase beta)
- IQGAP1 (IQ motif containing GTPase activating protein 1)
- PLIN3 (perilipin 3)
- RAB32 (RAB32, member RAS oncogene family)
- PLAU (plasminogen activator, urokinase)
- COXFA4L3 (cytochrome c oxidase associated subunit FA4L3)
- PTTG1IP (PTTG1 interacting protein)
- PSAP (prosaposin)
- LHFPL2 (LHFPL tetraspan subfamily member 2)
- TIMP1 (TIMP metallopeptidase inhibitor 1)
- IER3 (immediate early response 3)
- SDCBP (syndecan binding protein)
- LGALS3 (galectin 3)
- SLC17A5 (solute carrier family 17 member 5)
- UPP1 (uridine phosphorylase 1)
- ABCC3 (ATP binding cassette subfamily C member 3)
- SPHK1 (sphingosine kinase 1)
- ATP6V0E1 (ATPase H+ transporting V0 subunit e1)
- DRAM1 (DNA damage regulated autophagy modulator 1)
- HMOX1 (heme oxygenase 1)
- CDKN1A (cyclin dependent kinase inhibitor 1A)
- GLB1 (galactosidase beta 1)
- GRN (granulin precursor)
- CSTB (cystatin B)
- HEXA (hexosaminidase subunit alpha)
- TM4SF19 (transmembrane 4 L six family member 19)
- LAMP1 (lysosome associated membrane protein 1)
- QSOX1 (quiescin sulfhydryl oxidase 1)
- ANXA2 (annexin A2)
- RRAS (RAS related)
- SCAMP2 (secretory carrier membrane protein 2)
- ITGA5 (integrin subunit alpha 5)
- MYOF (myoferlin)
- VAMP3 (vesicle associated membrane protein 3)
- DNASE2 (deoxyribonuclease 2, lysosomal)
- IL13RA1 (interleukin 13 receptor subunit alpha 1)
- CD63 (CD63 molecule)
- LRP10 (LDL receptor related protein 10)
- ELOVL1 (ELOVL fatty acid elongase 1)
- SERPINE1 (serpin family E member 1)
- MGAT1 (alpha-1,3-mannosyl-glycoprotein 2-beta-N-acetylglucosaminyltransferase)
- PLAUR (plasminogen activator, urokinase receptor)
- ANXA5 (annexin A5)
- CTSL (cathepsin L)
- CD68 (CD68 molecule)
- TPP1 (tripeptidyl peptidase 1)
- EDEM2 (ER degradation enhancing alpha-mannosidase like protein 2)
- MMP19 (matrix metallopeptidase 19)
- PSEN1 (presenilin 1)
- GM2A (ganglioside GM2 activator)
- TMEM51 (transmembrane protein 51)
- NPC2 (NPC intracellular cholesterol transporter 2)
- GSTO1 (glutathione S-transferase omega 1)
- BRI3 (brain protein I3)
- ATP6AP2 (ATPase H+ transporting accessory protein 2)
- TGIF1 (TGFB induced factor homeobox 1)
- SERPINB8 (serpin family B member 8)
- IL6 (interleukin 6)
- MMP14 (matrix metallopeptidase 14)
- FNDC3B (fibronectin type III domain containing 3B)
- RRAGC (Ras related GTP binding C)
- LAPTM4A (lysosomal protein transmembrane 4 alpha)
- TNFRSF1A (TNF receptor superfamily member 1A)
- S100A10 (S100 calcium binding protein A10)
- SCPEP1 (serine carboxypeptidase 1)
- FTH1 (ferritin heavy chain 1)
- TGFBI (transforming growth factor beta induced)
- NPC1 (NPC intracellular cholesterol transporter 1)
- ANXA4 (annexin A4)
- CTSD (cathepsin D)
- TMBIM1 (transmembrane BAX inhibitor motif containing 1)
- S100A11 (S100 calcium binding protein A11)
- LIPA (lipase A, lysosomal acid type)
- CTSA (cathepsin A)
- SQSTM1 (sequestosome 1)
- NEU1 (neuraminidase 1)
- FTL (ferritin light chain)
- EMP1 (epithelial membrane protein 1)
- ADM (adrenomedullin)

Set: Niemann-Pick disease type C, adult neurologic onset ORPHA:216986
